Organism: Homo sapiens
Source: LncTarD

Positively regulated targets (1):
- PDK1 (pyruvate dehydrogenase kinase 1): Hepatocellular carcinoma, cancer progression(+);PDK1/AKT/caspase 3 signaling pathway(+); PMID 31368655

Regulator (lncRNA or gene): PDPK2P (3-phosphoinositide dependent protein kinase 2, pseudogene)
